CHCHD4 (Homo sapiens): relations recorded in curated interaction databases

CHCHD4 interacts with AADAT (BioGRID) [PMID 31536960]; ABHD11 (BioGRID) [PMID 27499296]; ACOX1 (BioGRID) [PMID 31536960]; ACTG2 (IntAct) [PMID 26387864]; AGRN (BioGRID) [PMID 29872149]; AIF1 (IntAct) [PMID 26387864]; AIFM1 (IntAct/BioGRID) [PMID 29568061, 33961781, 34079125]; AK2 (IntAct) [PMID 26387864]; AKAP12 (IntAct) [PMID 26387864]; AMBRA1 (BioGRID) [PMID 30166453]; ANXA6 (BioGRID) [PMID 31536960]; APOO (BioGRID) [PMID 32877691]; ARAF (BioGRID) [PMID 29777862]; ARL1 (BioGRID) [PMID 24981860]; ATP5F1B (BioGRID) [PMID 22939629]; BCL2L13 (BioGRID) [PMID 31536960]; C1QBP (BioGRID) [PMID 31536960]; CAMTA1 (BioGRID) [PMID 33961781]; CCDC127 (IntAct/BioGRID) [PMID 26387864, 33961781]; CCDC6 (BioGRID) [PMID 33961781]; CDR2 (BioGRID) [PMID 33961781]; CDR2L (BioGRID) [PMID 33961781]; CFTR (IntAct) [PMID 36012204]; CHCHD1 (BioGRID) [PMID 27499296]; CHCHD10 (BioGRID) [PMID 27499296].
CHCHD4 interacts with CHCHD2 (BioGRID) [PMID 33961781]; CHCHD5 (BioGRID) [PMID 33961781]; CIAPIN1 (BioGRID) [PMID 21700214]; CISD3 (BioGRID) [PMID 27499296, 33961781]; CKAP5 (BioGRID) [PMID 33961781]; COA5 (BioGRID) [PMID 33961781]; COA7 (IntAct/BioGRID) [PMID 26387864, 33961781]; COX17 (IntAct/DIP) [PMID 19182799]; COX6B1 (BioGRID) [PMID 27499296, 33961781]; CRELD2 (BioGRID) [PMID 33961781]; CS (BioGRID) [PMID 31536960]; CTU1 (BioGRID) [PMID 33961781]; DCP1B (BioGRID) [PMID 33961781]; DDX39A (BioGRID) [PMID 32393512]; DDX52 (BioGRID) [PMID 33961781]; DIABLO (BioGRID) [PMID 32877691]; DTYMK (BioGRID) [PMID 33961781]; DUSP2 (BioGRID) [PMID 27432908]; DYNLRB1 (BioGRID) [PMID 33961781]; ECHS1 (BioGRID) [PMID 31536960]; ENO2 (BioGRID) [PMID 31536960]; ENSA (BioGRID) [PMID 33961781]; ERBB3 (IntAct/BioGRID) [PMID 35384245]; EXOG (BioGRID) [PMID 33961781]; FAM193A (BioGRID) [PMID 33961781].
CHCHD4 interacts with GFER (IntAct/BioGRID) [PMID 26387864, 33961781]; GOT1 (BioGRID) [PMID 31536960]; GRB10 (IntAct/BioGRID) [PMID 31980649]; GSR (BioGRID) [PMID 31536960]; GXYLT1 (BioGRID) [PMID 33961781]; HADHB (BioGRID) [PMID 21988832]; HAX1 (IntAct) [PMID 26387864]; HIBADH (BioGRID) [PMID 31536960]; HSCB (IntAct/BioGRID) [PMID 28380382]; IDH1 (BioGRID) [PMID 31536960]; ILF3 (BioGRID) [PMID 22939629]; IMMP1L (IntAct/BioGRID) [PMID 31617661]; KANK2 (BioGRID) [PMID 33961781]; KLF16 (IntAct/BioGRID) [PMID 35140242]; KLHDC3 (BioGRID) [PMID 33961781]; KYAT3 (BioGRID) [PMID 31536960]; LACTB (IntAct/BioGRID) [PMID 31617661]; MAP3K15 (BioGRID) [PMID 24981860]; MAP7D3 (IntAct) [PMID 26387864]; MCFD2 (BioGRID) [PMID 31536960]; MED29 (IntAct/BioGRID) [PMID 26387864, 33961781]; MICAL3 (BioGRID) [PMID 33961781]; MICU1 (IntAct) [PMID 26387864]; MICU2 (BioGRID) [PMID 33961781]; MIX23 (IntAct) [PMID 26387864].
CHCHD4 interacts with MOCS1 (BioGRID) [PMID 33961781]; MYC (BioGRID) [PMID 35013218]; NDUFAF4 (BioGRID) [PMID 22939629]; NDUFB10 (IntAct) [PMID 26387864]; NDUFB7 (BioGRID) [PMID 33961781]; NDUFC2 (BioGRID) [PMID 33961781]; NDUFS5 (IntAct/BioGRID) [PMID 24344204]; NEK4 (IntAct/BioGRID) [PMID 25798074]; NKAP (BioGRID) [PMID 33961781]; NME3 (BioGRID) [PMID 24981860]; NPM1 (BioGRID) [PMID 23402259]; OPA1 (BioGRID) [PMID 33961781]; OTUD1 (BioGRID) [PMID 35941131]; OXCT1 (BioGRID) [PMID 31536960]; OXSR1 (BioGRID) [PMID 33961781]; PEX1 (BioGRID) [PMID 33961781]; PEX3 (BioGRID) [PMID 22939629]; PGAM5 (IntAct) [PMID 26387864]; PGD (BioGRID) [PMID 31536960]; PHB2 (BioGRID) [PMID 34079125]; PPFIBP1 (BioGRID) [PMID 33961781]; PSEN1 (BioGRID) [PMID 31536960]; RAB5B (BioGRID) [PMID 22939629]; RAB9A (IntAct/BioGRID) [PMID 29568061]; RAD50 (BioGRID) [PMID 33961781].
CHCHD4 interacts with RARA (BioGRID) [PMID 23402259]; RHBDD2 (BioGRID) [PMID 22939629]; RHOT2 (BioGRID) [PMID 22939629]; RPL10L (BioGRID) [PMID 22939629]; RPS10 (BioGRID) [PMID 33961781]; RPS27A (BioGRID) [PMID 33961781]; RPS6KA5 (BioGRID) [PMID 33961781]; RPUSD3 (BioGRID) [PMID 33961781]; SCO1 (IntAct/BioGRID) [PMID 29568061]; SDHA (BioGRID) [PMID 33961781]; SDHB (BioGRID) [PMID 33961781]; SENP3 (BioGRID) [PMID 22939629]; SFXN1 (IntAct/BioGRID) [PMID 29568061, 34079125]; SLC25A12 (BioGRID) [PMID 32877691]; SLC25A31 (BioGRID) [PMID 33961781]; SLTM (BioGRID) [PMID 33961781]; SMARCB1 (IntAct) [PMID 30108113]; SON (BioGRID) [PMID 22939629]; SSNA1 (IntAct/BioGRID) [PMID 26387864, 33961781]; SSR1 (BioGRID) [PMID 24981860]; STK39 (BioGRID) [PMID 33961781]; STX7 (BioGRID) [PMID 22939629]; SUGCT (BioGRID) [PMID 27499296]; SUOX (BioGRID) [PMID 33961781]; SURF1 (BioGRID) [PMID 22939629].
CHCHD4 interacts with THAP4 (BioGRID) [PMID 33961781]; TIMM10 (IntAct/BioGRID) [PMID 22939629, 26387864, 33961781]; TIMM13 (IntAct) [PMID 26387864]; TIMM8A (IntAct) [PMID 26387864]; TMX3 (BioGRID) [PMID 24981860]; TOR1AIP1 (IntAct/BioGRID) [PMID 26496610, 33961781]; TRMT2A (BioGRID) [PMID 33961781]; TUBB4B (IntAct/BioGRID) [PMID 20360068]; TXN (BioGRID) [PMID 33961781]; TXNRD2 (BioGRID) [PMID 31536960]; UBA52 (BioGRID) [PMID 33961781]; UBB (BioGRID) [PMID 33961781]; UBC (BioGRID) [PMID 33961781]; UBE2M (BioGRID) [PMID 28581483]; UQCRH (BioGRID) [PMID 33961781]; VPS39 (BioGRID) [PMID 33961781]; VPS72 (BioGRID) [PMID 33961781]; WDR54 (BioGRID) [PMID 33961781]; WNK1 (BioGRID) [PMID 33961781]; ZBTB10 (BioGRID) [PMID 33961781]; ZBTB21 (BioGRID) [PMID 33961781]; ZNF518B (BioGRID) [PMID 33961781]; ZNF581 (BioGRID) [PMID 33961781]; ZNRF2 (BioGRID) [PMID 33961781].